Organism: Homo sapiens
Source: GeneSigDB
Tissue: Colon
Study organism: Human
Platform: affy_HG-U95Av2
Source paper: PMID 15265009, TableS21

Genes (27):
- STEAP1 (STEAP family member 1)
- TM4SF4 (transmembrane 4 L six family member 4)
- GART (phosphoribosylglycinamide formyltransferase, phosphoribosylglycinamide synthetase, phosphoribosylaminoimidazole synthetase)
- MUC5AC (mucin 5AC, oligomeric mucus/gel-forming)
- S100A4 (S100 calcium binding protein A4)
- MAOA (monoamine oxidase A)
- DVL1 (dishevelled segment polarity protein 1)
- CEACAM6 (CEA cell adhesion molecule 6)
- S100A2 (S100 calcium binding protein A2)
- IQGAP2 (IQ motif containing GTPase activating protein 2)
- BCR (BCR activator of RhoGEF and GTPase)
- POLD1 (DNA polymerase delta 1, catalytic subunit)
- ANXA13 (annexin A13)
- LGALS2 (galectin 2)
- SERPINF1 (serpin family F member 1)
- DMAC2L (distal membrane arm assembly component 2 like)
- HMGCS2 (3-hydroxy-3-methylglutaryl-CoA synthase 2)
- HBEGF (heparin binding EGF like growth factor)
- BRMS1 (BRMS1 transcriptional repressor and anoikis regulator)
- LTB (lymphotoxin beta)
- IFRD1 (interferon related developmental regulator 1)
- AGXT (alanine--glyoxylate aminotransferase)
- PDE4C (phosphodiesterase 4C)
- ATOSB (atos homolog B)
- CCDC9 (coiled-coil domain containing 9)
- TFF3 (trefoil factor 3)
- FCGBP (Fc gamma binding protein)

Signature: Colon_McLoughlin04_29genes
Table S2 Mean values (n = 3) of the normalized raw data after filtering for significant changes are shown for the comparison of HT 29 spheroids virus HT 29 spheroids grown in the presence of EGCG.
